# dorsal lateral geniculate nucleus

Organism: Mus musculus (genes given as human orthologs)
Source: Harmonizome dataset Allen Brain Atlas Adult Mouse Brain Tissue Gene Expression Profiles
Set type: tissue
Association: gene-tissue associations by differential expression of gene across tissues
Measurement: gene expression by in situ hybridization

The main division of the lateral geniculate body; consists of two magnocellular layers [TA] (strata magnocellularia [TA]) and four parvocellular layers [TA] (strata parvocellularia [TA]) and serves as a processing station in the major pathway from the retina to the cerebral cortex, receiving fibers from the optic tract and giving rise to the geniculocalcarine radiation to the visual cortex in the occipital lobe. (Uber Anatomy Ontology, UBERON_0002479)

High expression (654):
OR52B4, NAPA, TIMM29, UQCRC2, IL13RA2, NDC80, DCAKD, ARL1, UNC5C, BORCS5, RAB7A, ARL8A, NEK1, THNSL1, NUP35, TAFA4, TARDBP, CYB5R4, PARD3B, MEGF9, ZNF507, CAMK1D, AP3D1, NT5DC3, MYCL,
CPSF6, ARCN1, OXCT1, AK4, SLC50A1, POLR2G, RPH3A, DCTN2, BOK, TSPAN7, TOP1, HNRNPC, TDRD5, ERN2, GDAP1L1, SLC25A23, MRPS18C, PKP2, NFKBIZ, STAMBP, TPRG1, NUP37, PDZD11, SLC25A51, RAB5IF,
CCBE1, APOL6, HDAC1, ATF1, OGFRL1, FBXO21, MPHOSPH10, KRT12, ADORA1, GPR162, TNNT1, ANXA7, KLK8, TAB2, RAB3IP, OR2AG1, PTPRS, REV1, SOCS2, PNLIPRP2, EIF4G1, SIPA1L3, CSTF2T, CDC42SE2, GALE,
LATS2, AMPH, BAZ1B, ATL3, ATP2A2, ARL6IP1, KLHL22, POP5, EXTL2, PABPC1, TIPE3, MRI1, FGFR1OP2, GPC1, ARHGEF26, KPNA3, PEAK1, BCL7A, CENPM, SF3B3, TTF2, SPICE1, ADARB2, PTCHD3, LRRN2,
MCTS1, VEGFC, YEATS4, FMN1, NSMCE3, CLSTN2, FKRP, MGAT4A, MBNL2, BANP, TENT4B, IL17RE, CEL, SLC24A2, MRPS34, CPA3, CPEB1, GGT7, ADAMTS15, CDH24, C1orf162, DCC, OR9Q1, ZFAND2B, KLHL2,
MRPS9, AP3B2, GOLGA2, ZMYND8, MTCL3, RASL11A, KBTBD2, COQ8A, CNKSR2, FCSK, LONP1, EML3, IKZF5, CEND1, MCUR1, FBXW4, TNFRSF25, QTRT1, SNRPA1, SOCS6, ARHGEF25, CLVS2, SKIC2, IYD, GALNT17,
DGKE, PHYH, ORAI2, NUP85, BTBD9, LHFPL6, KCNQ3, AP1S1, TMEM135, CRLS1, SETD3, FYN, LNX1, PALM2AKAP2, MRPL48, RNFT2, CHML, SCFD2, SCIN, CACNA1C, CRTC1, PNPLA1, CHCHD5, MAP3K12, SH3GL1,
RAB37, CATSPERZ, CRISPLD1, KMT5A, TRPS1, PPFIA2, ISG20L2, PALLD, CMAS, GON4L, KHDC4, CRMP1, CCDC175, TRIM65, TMEM248, ADAMTS19, COPS8, CDH9, GABRA5, TMEM38A, CPNE4, CRYBB3, TRHDE, COG4, SLC39A6,
MRPL30, GJC1, MYLK3, NSMCE4A, EPHA3, SH3BP5, TRMT44, FOXN2, NECTIN3, LRRTM1, ARHGAP39, RTCB, RBM22, EHD1, YEATS2, SLC36A2, CBR4, PRRT3, SKIC8, VIPR2, SLC44A5, ARL15, SIRAL2, RABGAP1L, AMDHD1,
ARAP2, ABHD13, CTTN, WAC, PRKCD, ERO1B, COMMD3, MTMR12, MND1, CBL, VANGL1, LEF1, PSMD12, AKAP13, UBE2C, RNFT1, TMEM8B, NUDT19, OSBPL5, MINDY3, LEMD2, TBC1D22A, NDUFAF4, ZNF277, USP43,
IQCC, TADA1, IL1R1, CRLF1, ZNF189, PTPN4, TMEM131, VCPIP1, MYLIP, FEN1, SNX2, KRIT1, POMGNT2, NEDD8, FRY, DDX56, CD109, INA, CDC26, RGS16, GRIN2D, PTPN3, RNF43, SLC4A7, UBALD2,
PPP1R21, DSP, TAF1B, SPOCK1, P4HTM, RBM27, PPP1R3G, TANC1, RAP1B, CYP7B1, ZNF672, ECHDC2, TBP, TSPAN14, SYCE2, FOXK1, DAB2, KCNC2, PPP2R5B, SERPINB8, RPL22, KCTD21, EPHA7, GABRA4, ABHD17C,
CZIB, VPS13C, ACSL4, NR4A3, PRKAG2, SLC35E4, SLC9A2, KCTD6, NSMF, FBXO11, RAMP3, GPR155, TRIAP1, RORA, SCTR, PSMD3, KRT27, WDR5, PGM5, EXTL3, SORT1, TAGAP, MPRIP, CERS6, CYP2C9,
CSNK2A2, MB21D2, CHST2, FNDC4, KLHL28, FLAD1, FLNB, AP5M1, MIMS2, LPL, TRIM33, DYNC2I1, KRT18, TANGO2, FAM110B, MAGEE2, GTPBP1, GABRD, CPOX, TNRC6C, ATP5F1D, ARSB, OSBPL2, NOL4L, IGF1R,
TMEM116, PDAP1, PKDREJ, AOPEP, MLLT3, ADNP2, VPS72, SASH1, FIZ1, CCDC85A, ANKS1B, NSUN7, DDN, ATP2B1, KLF13, RELL1, PLEKHG1, BLTP2, SAMD5, MAP3K6, LRRD1, CDK14, SLC7A14, MICU1, TOMM34,
DGAT2, ADRA1D, INPP1, ARPC5, SLC35F3, IPO11, TRIT1, C6orf163, PIP5K1A, MMD2, SLC75A1, RELCH, PPP4R4, WSB2, STAG1, FUCA1, FAM163A, MYO9A, CRYGB, DCLK2, FBXO9, DNAJB11, UBTD1, NUDT3, FUT2,
CDK7, VPS36, HMG20A, GABBR2, TELO2, ITM2B, ZFC3H1, RHOU, DHX33, NPY2R, CCK, MRPS17, ATAD2, MTX1, TBCK, THSD7A, SNTA1, CGA, PRSS56, OR2T1, IFT46, TTC19, TTLL7, WDR54, RNF182,
DDX25, BRAF, AREL1, DPM1, OTUD4, PTPRE, PSMD6, RHOB, ADGRA1, SRPX, PTBP2, ST7, TDO2, PABPC5, SH3D19, UTP25, PUS7L, ZNF644, GRM1, SREK1, GPR12, SAMM50, LILRB4, MRPL52, TRIM11,
ROBO1, HAUS5, MBTPS2, NGF, MED17, BOD1L1, CADM2, SKAP2, VPS26C, DNM2, SCLY, MYO5C, SKA1, RO60, RERG, CXorf65, HIPK4, WBP11, ELL, RECQL4, SLC25A38, MED29, GSE1, MED20, ERCC6L2,
ATM, CALR, PEA15, ZNF706, AQP11, RRP9, KATNA1, WASHC5, IKZF4, RBM26, PRDM15, CCDC134, GLRX2, ZNF354C, IRAG1, MCAT, PLAA, MED13, MCU, REG1B, ERCC3, DHRS7B, ACOT9, SUSD6, GNA12,
PPP6R2, GATD1, UQCR11, INIP, CFP, GDF11, SPRED2, CARM1, RGS8, SUGP2, SNRNP48, ARHGEF17, NSD3, LZTR1, IFT140, TAB1, ALDH6A1, COQ10A, NIN, EVC, NETO2, ADARB1, EPHA6, F2R, ABCF1,
FBXL14, BCL7C, ST6GALNAC6, POLRMT, HABP2, TRIM44, FGF13, SRA1, TM9SF3, ZKSCAN3, LARP7, NCOA3, TBL3, TLE1, LAT, CPLX1, LMO7, UNC79, CIB3, MYO5A, SUSD4, DKK1, TLN2, GMPPB, ARSK,
XYLT2, GBP5, FAM91A1, CDC40, TCEAL7, PLK5, MPPED2, SNAP23, TP73, ITGA7, PTP4A2, OR51I2, IGFALS, CDK6, ROBO3, HEATR3, WDR82, CDPF1, MRPL53, PMM1, TSC2, OVCA2, TNFAIP6, CATSPERD, CSTPP1,
HTR4, SAP30BP, PRRC1, KCNS2, DHX16, BROX, INPP4B, TUBGCP2, TOR1A, SPTLC2, DNAJA2, SYT9, CKAP4, RNF19A, CCL3L3, ANKH, ZDHHC23, ACAT1, EPHA4, CACHD1, CCAR2, ZSWIM1, AKT3, MARK3, GPBP1,
ARHGAP35, PCDHB11, PRSS35, TMEM61, SLC35E2B, GSPT1, PPDPF, HSD17B4, MRPL41, IL1RAP, NUP133, TLCD4, CCDC166, SMAD3, TIMMDC1, DIMT1, DDHD2, ACVR1, BIRC7, ZDHHC14, PPP2R5D, GBP4, CCDC85B, AGFG1, PPARD,
SSX2IP, ITIH4, YTHDF1, LYPLA2, ARPC2, AHDC1, ZNF638, KCNJ3, CCDC136, ANAPC7, PCDHGB2, MYO5B, ZC3H11A, KLHL26, TNRC6B, ESD, ZNF646, CHMP7, PDS5A, WRN, NRN1, MYO1B, ALDH3A2, PARP6, P2RX7,
LHPP, SENP2, SIAH1, MIEF1

Low expression (607):
DDIT4L, KLHL1, PLA2G4A, CDK2AP1, ABHD11, CBLC, ADAM33, TOR4A, BRD8, UTRN, RAB22A, SPATA31F1, AXDND1, GRM8, ISG15, INSL6, NTRK2, SAMD11, CAMSAP3, SCAMP3, LCMT2, HCK, COL2A1, TNFSF18, LSM12,
TSC22D1, TMIGD1, PTCRA, ITGA10, TDRD6, ITGA2B, OR5J2, ABCC9, SP7, ITGA2, GABRA3, SAXO1, DIO1, NDUFB4, PMEPA1, TGM6, PUDP, LYZL4, IHH, DMBX1, MYO10, FOSL1, RNASE10, CROCC, KRCC1,
CLU, CDKN1A, KCNH7, KLK14, FXYD6, KCNT1, LAPTM5, FASTKD5, METTL14, IFT27, UBL5, TMEM79, EFHD1, NEGR1, SYTL5, CLEC10A, MRPL19, GTF2A2, SERPINI1, KRT26, CD300LG, CD300LD, OTX1, USP50, CMTM7,
BPI, STKLD1, CCDC83, FOXA2, KCNMB1, MMP7, BDKRB1, TOR1AIP1, TAS2R41, HCAR2, AGBL2, ZMPSTE24, BCL6, ADORA3, USP21, WHRN, CMTM4, PKD2L2, HTR2B, CHIA, KCTD8, NUDCD2, EBF2, SPEM2, INSL5,
LSM10, IGFBP7, LRRIQ4, S100A6, CDC6, HESX1, ZFP82, DMTF1, IDO1, GUCY1A1, HOXA4, LRIF1, ABCC12, GPRC5B, COL5A2, IGSF10, CLDN4, CDH18, GPX5, MED18, ADCY7, THTPA, NMUR2, CHSY3, RFC3,
TUBE1, KLF1, DNLZ, BRCA2, LAT2, ZNF23, BEX3, CNTN5, HEBP2, CPNE3, MAP2, SH2D1A, RPAP1, SULT1C3, PROKR2, GATA2, XKR6, AKR1B10, MCM3AP, PRPF38B, PENK, CRH, PRIMPOL, ACSM4, F10,
PPID, PRSS50, SLC35B2, PPP3R2, ARHGAP26, CCNE2, MYH7, SAMSN1, CHODL, ACSL5, AQP2, MTHFD2, CEP41, ANGPTL3, RABIF, DRC3, ADGRL2, TTLL9, SMPDL3A, CEACAM19, IRF8, MINAR1, DMWD, DLG1, PCDH18,
CTSS, RHOQ, TRIQK, RGS10, RUBCNL, PPL, LGALS9B, KLKB1, MAN2B2, PILRB, NME5, TAC3, ETV4, GPR139, MOSPD1, C1orf52, YARS2, TMCO5A, SPAG11B, UBR7, GARIN2, CCDC187, GPR149, RGS1, GFI1,
PADI4, MAJIN, PSMB11, GHR, TMEM64, TCERG1L, TSHZ2, SORL1, DAPL1, CAPSL, OAT, PLIN2, SH2B2, JCAD, MAN2B1, HES7, TTC16, ALDH2, PIGZ, C10orf62, PKD1L1, PHC2, DNAAF11, GRAMD2A, SCG2,
PMS1, POLR2M, GPR85, A4GALT, SPACA3, CLEC5A, SH2D1B, PNMA8B, NYNRIN, EPB41L1, DACH1, SLC7A5, WDPCP, DEPDC7, PATZ1, LAMC1, DNHD1, LIN7A, SATB1, BMP10, GOLGA7B, RAB29, VWA1, LMO2, ZNF449,
OMG, IGFBPL1, RAX, CPVL, VAT1L, S100A10, DEPTOR, PDGFD, SESN3, GOLGA4, HSD17B2, GADD45B, CDC50B, KLHL14, KNSTRN, BBS10, SMG7, IQCF1, NAT2, CLIC1, RNF213, LRRC14B, DNAAF6, VILL, PCSK7,
DNAJB12, GYS1, VSTM4, ELF3, NCAM2, TICRR, CDK18, CA8, SLC40A1, GIPC2, ULK3, RBM34, PCDHB1, AKAP7, PPP2R2B, BLVRA, PCSK1N, PSMG2, CCNH, EEA1, FKBP6, HIBCH, MSTO1, SPRR3, ATG7,
ADISSP, CXCL3, GABRQ, CERS5, DYNLT1, PDZD7, SRMS, SLC12A5, PCDHB14, DLL4, AKAP8L, FCRL5, ETAA1, RIPPLY3, MACROD1, ACAP1, FAT1, PITPNM3, ZBTB24, PODXL2, WDR46, SCNN1G, MEST, EVX1, WSB1,
FBLN2, ATG9B, EMP3, PLA2G1B, RAD51AP1, FBXL4, PTF1A, PILRA, ADCYAP1, ISG20, TNFSF13, SOD3, TP53I13, CNR1, ZNF395, ZNF598, CPA4, DHRS9, CASTOR2, PARM1, MRPS22, VAMP5, STYXL1, SLC39A14, CASP3,
HSPA13, STK40, WASHC1, S100A9, BNIP3L, GALNTL6, SCPEP1, BCR, PTH, SMAD5, HOXC6, TLR9, SLC43A3, AGTR1, ANKRD34B, PRAP1, SEMA3A, FCGBP, BRCA1, GOLGA5, TMEM181, MT-ND3, NIPAL4, SPATA18, BARHL2,
PIEZO1, FGL1, DDHD1, DACH2, NHERF4, SPATA16, MYBL2, CASR, EFHD2, UTS2R, GATA6, OTOA, DTX1, PCSK9, DRC2, MSS51, CTNNA3, UBASH3A, SCG3, NUP98, CFAP300, CFAP107, MMP1, ARNT2, MVK,
ZNF516, GREM1, TMEM91, CHRNA2, ANKRD61, TNFRSF8, CRHR1, SHH, PCDHB5, GABRG2, KDF1, BPIFB4, FHOD3, IGSF5, TMEM147, MRPL12, TMPRSS11A, GDF2, ZNF503, CD180, CATSPER3, TBX6, YES1, CASS4, MYOT,
TREX1, IGLON5, SARDH, FERD3L, SPIDR, TMTC4, ACTL6B, MMP9, TMEM207, PPCDC, PLXNB2, DDX59, FLT1, A3GALT2, SLPI, NSUN3, RPS6KB2, GKAP1, BRINP3, KCNC4, ZNF879, ARHGAP10, PTCD2, TCIRG1, RHBDL3,
ADD2, GALNT12, OLFM2, ANKFN1, TRIP13, OR51T1, F2RL2, CAVIN4, TFPI, PTN, RASAL3, PLD2, TTC3, LIPM, PGRMC1, LRRC27, HAX1, XIRP2, C2orf42, IL15RA, TMEM132D, HCRTR2, TCF21, TLX2, HLX,
S100A8, CPT1A, RNF138, TYMS, EFNA4, CTF1, LEO1, COL16A1, CCN3, ZMIZ1, RADIL, KCNIP1, ING5, SLC5A8, DENND6A, FTO, DMRT1, B4GALT6, DNAJC11, C6orf136, BCL3, CD4, TULP4, NPBWR1, GNB2,
PCYT1A, SPTSSB, CAPN7, CASP14, FAM216B, CLEC1A, P2RY2, ETFDH, IRGC, KRT14, BEAN1, MASP2, JUNB, PATE2, ITGB5, TNNI3, ST8SIA2, CSTF2, FGF21, GNE, MRTFB, BCL10, ADAM17, IFT172, LSP1,
LIMD1, LOC101929469, GPX2, EDN2, ALDH9A1, COL6A1, DES, ASB5, MTNAP1, PLK3, AHNAK2, SLC45A2, GRIP2, C16orf86, HTR2A, PLEKHA3, GRB7, SOX5, SHROOM1, DNMT1, CD274, TNFRSF11B, GNG11, SLC7A6OS, VEGFB,
TMEM97, PIK3AP1, CRYZ, TBX3, RFC4, CIMIP6, TRIM6-TRIM34, INPPL1, ITFG1, ERAP1, P3H4, SLC22A17, EMC6, COL24A1, SRGAP3, SCP2D1, COL9A2, TMEM266, HTR1B, GRM3, IFT74, UNG, SCARF1, BSDC1, NPHP1,
TAS2R10, UGDH, STAT5B, RIDA, GRID2, SNAPC3, MAN1B1, ZSWIM5, CYP7A1, MAPK6, AFM, ESYT3, HNMT, JUND, TACR3, GABRG1, PLET1, NUP210L, APP, LCN12, SLC19A2, ARHGDIG, S1PR3, IER3, MCRIP2,
MTCL1, PJA1, SLC26A8, TRIM56, PDIA6, CD80, RRAGC
